Incomprehensible Speech
Homo sapiens, Harmonizome dataset DisGeNET Gene-Phenotype Associations

Link: https://www.disgenet.org/browser/0/1/0/C1838027
Set type: phenotype
Association: gene-phenotype associations curated from genetic association studies
Measurement: genetic association by data aggregation from genome-wide association and other genetic association studies

Genes (7):
SATB2 GRIN2A SRPX2 CC2D1A GATAD2B FOXP2 FXN
